Cell type: T cell, Undefined, Colorectal Cancer
Species: Homo sapiens
Database: CellMarker 2.0
Cell Ontology: CL:0000084
Papers: Tumour infiltrating lymphocytes and apoptosis are independent features in colorectal cancer stratified according to microsatellite instability status. Gut 2001 (PMID 11171826)
Tissue: Undefined
Condition: Colorectal Cancer

Marker genes (2):
- CD3: experiment (PMID 11171826)
- MS4A1 (membrane spanning 4-domains A1): reported as CD20; experiment (PMID 11171826)
